GO0070695 fhf complex
Mus musculus, miEAA, miRWalk GO mature

microRNAs (2):
mmu-miR-181a-5p mmu-miR-324-3p
